CARD19 (Homo sapiens): relations recorded in curated interaction databases

CARD19 interacts with ANLN (BioGRID) [PMID 31586073]; APOOL (BioGRID) [PMID 33961781]; BCL10 (IntAct/BioGRID/HPRD) [PMID 15637807]; BMI1 (IntAct) [PMID 34316702]; CD244 (IntAct/BioGRID) [PMID 26186194, 28514442, 33961781]; CHCHD3 (BioGRID) [PMID 33961781]; CRACR2B (IntAct/BioGRID) [PMID 26186194, 28514442, 33961781]; CTBP2 (BioGRID) [PMID 30585266]; CUL4A (BioGRID) [PMID 30945288]; ESR2 (BioGRID) [PMID 29509190]; EXOC6 (IntAct/BioGRID) [PMID 28514442, 33961781]; FAM3B (IntAct/BioGRID) [PMID 28514442, 33961781]; FAXC (BioGRID) [PMID 33961781]; FOXA1 (BioGRID) [PMID 30572598]; HDDC3 (BioGRID) [PMID 33961781]; HNF4A (BIND) [PMID 14988562]; KIF20A (BioGRID) [PMID 31586073]; KPNA6 (BioGRID) [PMID 36056146]; MGARP (BioGRID) [PMID 33961781]; MTX2 (IntAct/BioGRID) [PMID 28514442, 33961781]; PCNP (BioGRID) [PMID 33961781]; SNRNP27 (IntAct/BioGRID) [PMID 28514442, 33961781]; SQSTM1 (BioGRID) [PMID 36056146]; TMEM169 (BioGRID) [PMID 33961781]; TRAF3 (BioGRID) [PMID 36056146].
CARD19 interacts with TRAK1 (BioGRID) [PMID 33961781]; TRAK2 (IntAct/BioGRID) [PMID 26186194, 28514442, 33961781].